Organism: Homo sapiens
Source: Enrichr library Rare Diseases GeneRIF Gene Lists
Set type: genes associated with a disease
Resource: https://www.ncbi.nlm.nih.gov/gene/about-generif

Genes (10):
- BMP2 (bone morphogenetic protein 2)
- COL1A1 (collagen type I alpha 1 chain)
- DHCR7 (7-dehydrocholesterol reductase)
- EBP (EBP cholestenol delta-isomerase)
- HSD17B7 (hydroxysteroid 17-beta dehydrogenase 7)
- IGBP1 (immunoglobulin binding protein 1)
- MID1 (midline 1)
- MID2 (midline 2)
- NSDHL (NAD(P) dependent 3-beta-hydroxysteroid dehydrogenase NSDHL)
- SHH (sonic hedgehog signaling molecule)

Gene set: Smith-Lemli-Opitz syndrome type 1
